male tail curling serotonin hypersensitive
Caenorhabditis elegans, WormBase phenotype annotations

Males respond to serotonin by curling their tails at a lower concentration or a shorter exposure compared to control animals. In C. elegans males respond to serotonin with a tight ventral curling of the male tail and posterior body.

Identifier: WBPhenotype:0001625
Parent terms: is a serotonin hypersensitive; is a male tail curling serotonin variant

Genes whose perturbation gives this phenotype (2):
- ser-3 (G-protein coupled receptors family 1 profile domain-containing protein): (RNAi) WBPaper00028762
- mab-17: (allele) WB:WBVar00144607
